# LRR FLII-interacting protein 1 (LRRFIP1) activates type I IFN production

Organism: Rattus norvegicus
Source: Reactome, Enrichment Map gene sets
Note: members projected from human orthologs

Genes (4):
- Crebbp (CREB binding lysine acetyltransferase)
- Ctnnb1 (catenin beta 1)
- Ep300 (EP300 lysine acetyltransferase)
- Irf3 (interferon regulatory factor 3)

Identifier: 10186271
